GO term: positive regulation of cytosolic calcium ion concentration
Species: Danio rerio
Database: Gene Ontology annotations
Description: Any process that increases the concentration of calcium ions in the cytosol.
Identifier: GO:0007204
Synonyms: cytosolic calcium ion concentration elevation; elevation of calcium ion concentration in cytosol; elevation of cytosolic calcium ion concentration
Parent terms: is a regulation of biological quality
Aspect: biological process
Evidence codes: IBA biological aspect of ancestor; IEA electronic annotation

Genes annotated directly (1):
- galr1a (galanin receptor 1a): involved in, IEA

Genes annotated directly: involved in, IBA (47):
ackr3a, ackr4a, ackr4b, adra1aa, adra1ab, adra1d, avpr2aa, avpr2ab, avpr2b.1, c5ar1, ccr12a, ccr12b.2, ccr2, ccr6a, ccr6b, ccr9a, ccr9b, cmklr1l1, cmklrl2, cxcr2, cxcr3.1, cxcr3.2, cxcr3.3, fpr1, oxtra,
oxtrb, ptger2b, ptger3, ptger4b, ptgir, rxfp3.2a, rxfp3.3a1, rxfp3.3a2, rxfp3.3a3, si:cabz01093077.1, si:ch211-171h4.6, si:ch211-207g17.3, si:ch73-160i9.1, si:ch73-160i9.3, si:dkey-117a8.1, si:dkey-211g8.1, si:dkey-211g8.9, si:dkey-42l23.4, si:dkey-42l23.5, si:dkey-42l23.7, xcr1a.1, xcr1b.3
